Organism: Homo sapiens
Source: Harmonizome dataset GO Molecular Function Annotations 2015
Set type: molecular function

Genes (8):
- MAVS (mitochondrial antiviral signaling protein)
- CARD9 (caspase recruitment domain family member 9)
- RIPK2 (receptor interacting serine/threonine kinase 2)
- NOD2 (nucleotide binding oligomerization domain containing 2)
- CARD14 (caspase recruitment domain family member 14)
- NOD1 (nucleotide binding oligomerization domain containing 1)
- CARD19 (caspase recruitment domain family member 19)
- CARD11 (caspase recruitment domain family member 11)

Gene set: card domain binding
Interacting selectively and non-covalently with a CARD (N-terminal caspase recruitment) domain, a protein-protein interaction domain that belongs to the death domain-fold superfamily. These protein molecule families are similar in structure with each consisting of six or seven anti-parallel alpha-helices that form highly specific homophilic interactions between signaling partners. CARD exists in the N-terminal prodomains of several caspases and in apoptosis-regulatory proteins and mediates the assembly of CARD-containing proteins that participate in activation or suppression of CARD carrying members of the caspase family. (Gene Ontology, GO_0050700)
Link: http://amigo.geneontology.org/amigo/term/GO:0050700
